# SHISA2

Organism: Homo sapiens
Source: miEAA, NPInter mature

microRNAs (2):
hsa-miR-106b-3p, hsa-miR-183-3p
